ZNF691 (zinc finger protein 691)
Homo sapiens, ChEA3 tissue library, fibroblast

Content: genes co-expressed with the factor in samples of this tissue

Co-expressed genes (300):
ATP5PO EXOSC5 RAC1P7 CDC123 PSMB1 CCDC51 SNRPD2 NDUFB9 KRT222 SOD1P2 PNKD AC012065.5 CNBP PSMA6 RP3-364H10.1 RP11-510M2.7 NDUFB8 GSTP1 COX6CP3 ATRAID TAF9 MRPL55 PRDX1 FUNDC2P3 ATP6V1F
NDUFA13 RP11-702C7.1 ATP5PF PSMB3 NDUFA8 HSPE1 PSMA1 ERI3 MTCH2 CTB-133G6.1 RP11-491H9.3 COX4I1 SH3BGRL3 GHITM CH507-9B2.3 C11orf98 DTD1 PSMB6 MRPL34 MAPK10 CDC26 MDH1 POLR2G ELOF1 LLNLR-285B5.1
UBB MRPL39 EMC4 TMEM205 DNPH1 NOP10 DGUOK MRPL36 OCIAD2 TIMM23 NDUFV2 NHP2 ATP5MC1 PYURF OST4 VMA22 DGCR6L SF3B6 LAMTOR2 MPV17 EDEM2 MRPL22 HIGD2A CYC1 BSCL2
SDF2 PSMB5 CPNE1 RPL15 LARP4P AMZ2 GOLGA7 PYM1 COQ9 MRPS24 ITPA EXOSC7 NDUFS8 CARD16 RP11-737F10.1 LAMTOR4 CLNS1A TMEM184C DOLK COA3 CDO1 MRPL2P1 CD9 ALG8 DNAJC17
COX8A GABARAPL2 SKP1 NDUFS5 TMEM216 TECR PMF1 NBDY WASHC3 UQCRH ARL2 CCDC28B NDUFB10 TMEM141 AKR1A1 TOMM5 MPG NDUFA12 TIMM17B S100A10 PARK7 MDP1 TMSB4X SDHD RP11-108M9.5
MTX2 SLC6A12 CYSTM1 ATP5MC2 ATP5ME DPCD FAM32A LAMTOR5 GLRX3 CIAO2A S100A16 SMIM29 NDUFS4 NDUFC1 STYXL1 NIT2 CIAPIN1 ANKRD39 TOMM6 RP11-15B17.2 SLC22A16 LAMTOR1 IGFBP6 RP11-43D4.2 DPY30
ATP5F1C PSMA3 SIVA1 PRDX5 PSMC4 DPM2 NDUFAB1 EIF6 TBCC NEDD8 LIPT2 TMEM60 TMEM242 UNC50 RP11-500M8.7 COMMD3 STRA13 GPX4 PPIL3 SSBP1 GOLPH3L DEDD AVPI1 SMIM30 PDHB
ARR3 PSMD6 PSMG2 VSNL1 SIGIRR PEBP1 MGST3 ZNF706 TMEM179B METTL26 CAMTA1 APRT DDIT4L COX14 RHBDD2 PSMA2 COX7A2 COX6B1 MRPS7 OR8A1 NDUFB4 ISCA2 TMEM258 YAE1 MECR
YIF1B ZCCHC10 BET1 ATP5PB UQCRC1 LDHB SDHB SRP9 BLOC1S2 SLC25A5 SNAP47 CIAO2B RNASEK AGTRAP FXNP2 PSMA4 SFT2D1 MAD2L1BP MIF THYN1 NDUFS2 ECH1 TRIAP1 PSMD10 COPS6
STOML2 ATG4C RP3-461F17.3 NDUFAF4 MGST1 S100A11 FDPS PPOX ACOT8 RBM4B EXOSC1 UQCRQ LDOC1 RPP21 UFSP2 TMEM147 CYB561D2 BTNL10P DYNLL1 COX6A1 PSMA7 MRPS18B RTL8A APOBEC3C NAA20
MRPL27 RPS14 ANXA4 TCN2 PNMA1 EMC6 FLAD1 RP11-153M7.1 MYD88 MRPL13 LSM10 TXNDC12 TMEM208 SKIC8 ARPC1A NUDT5 FHL3 NDUFB3 RP11-322A17.1 KRT10-AS1 ROMO1 TIMMDC1 MLST8 MRPL18 TTC1
ANAPC13 RP11-355K23B.1 UROD MRPS28 RPL5 SNRPC UXT COA4 MRPL40 ACAA2 NPC2 PSMD13 TPI1 TRAPPC6A YIF1A NDUFS3 UBL5 UBE2L6 TMEM126B APEX1 PSMD14 RPL19P14 UBL7 EIF3I GALE
